GLI1 (GLI family zinc finger 1)
Homo sapiens, ChEA3 tissue library, prostate

Content: genes co-expressed with the factor in samples of this tissue

Co-expressed genes (300):
WSCD2, A2M, ADAMTS8, CHRDL2, IFFO1, IRAG1, DACT1, CMKLR1, ITGA7, FAIM2, TMEM132C, TGFB1I1, ADCY4, ITGA11, IL16, LRRC74A, RHOJ, DTX1, UBL5P4, TPSG1, FMNL3, ISLR, RASGRP2, TNS2, MFGE8,
GZMH, CPXM2, BTG1P1, PTGDR, PPP1R26P1, NRXN2, MAP1A, RP11-452D12.1, RP11-295B17.6, HSPE1P18, AP000925.2, RP11-340C20.3, ARHGEF17, BOLA3P1, RP11-562A8.1, TSPAN18, DDI1, CMTM5, MFAP1P1, RP11-407N8.4, FBLN5, RP11-64K10.1, RP3-405J10.2, CACNA1C, ARHGAP9,
RP11-1110J8.1, NFASC, ZNF423, RP11-589M4.4, MAP6, SRMP2, RP11-120K18.3, AOC3, SVIL, RASL12, NANOGP8, GOLGA8VP, FXYD6, TRAV19, RP1-196A12.1, NXPH3, PYGM, RP11-86K22.1, PLIN1, RPL17P40, RBMS2P1, RP11-69H7.4, PIWIL4, VSTM4, GAPDHP61,
OR5BJ1P, PAMR1, GPR84, TRAJ26, RPL7AP2, LRP1, RP11-611O2.6, RP11-253I19.4, GGT5, TRAJ52, ARF1P2, HSPB2-C11orf52, RP11-175G14.2, RP11-359M6.2, GNB3, FBN1, RPL27P12, HMGN1P24, SCML2P2, RP11-295D4.7, RP11-697N18.2, SPI1, C1S, CRTC3, RP1-261D10.1,
CYCSP38, TRAJ22, GLT1D1, KDM4E, TRAV4, RP11-793H13.12, CD248, NDUFB8P1, PLEKHO2, SLC26A10P, NRIP2, ASB2, MTND5P33, POU6F1, MUC2, DSCAML1, DCN, RP11-266L9.6, COL4A2, PTGER2, RP11-1042B17.4, NCAM1, PODN, CYCSP2, CACNA2D4,
ASB9P1, RIN3, C3AR1, TAGLN, RP11-19J5.1, RP11-172C16.5, MBD6, TRAV8-6, WBP1LP7, RPS23P6, ADAM33, PRRT2, PRH2, RP11-393I23.3, C12orf71, MRPL57P8, DENND2B, MYH11, RP11-408I18.9, RP11-1006G14.5, OR11H4, RP4-687K1.2, ARPC3P1, PPIAP6, RPS3AP42,
PHLDB1, RP3-419C19.2, RP11-428I12.1, SORBS1, COL16A1, CACNA1H, KNOP1P2, TRAJ6, RPSAP51, TRAJ48, ARHGEF40, POM121L13P, IGHVII-74-1, RPS20P31, RP11-788M5.3, MCAM, HNRNPA1P45, TSPAN11, WNT2B, ACTA2, PDZRN4, PRB4, RP11-1012A1.10, RP11-820K3.4, DNM1P46,
CCDC92, RP11-349G13.3, LGI4, ACACB, VAMP1, HNRNPA1P50, CTF2P, AP000654.5, KCNA5, HDC, PGPEP1L, RP13-672B3.5, NMTRQ-TTG12-1, LHFPL6, NDUFB11P1, COL4A1, CLEC12A, DNM1P34, PSMA3P1, ATP5PBP5, RP11-173A8.2, AC110602.1, KAT8, RP11-665C16.1, LRRK2,
SH3PXD2A, ARHGAP1, SCGB1C1, HMGB3P4, HSP90AB4P, RPS20P33, PLET1, RP11-388E23.3, RP11-17E4.1, RP11-119F7.6, RP11-843B15.3, CTD-2313J17.3, RP11-925D8.1, RP11-567O18.1, ZEB1, RPL21P136, TNFSF12, ADAMTSL2, PYROXD2, PRELP, NANOGNBP2, TRAJ3, IL10RA, PDGFRB, RP11-252A24.8,
LDB3, DPPA5P4, OR10AD1, RP11-747E23.1, FAM181A, RPL13P4, RP11-1029F8.1, TRAJ42, ZCCHC24, JAML, RPL21P109, CTD-2576D5.3, DIXDC1, LRRC32, RP11-59H1.1, ADAMTS7P3, RP11-351N4.4, GLT8D2, RP11-436M15.1, NAALADL1, GOLGA8K, NMNAT1P1, RP11-956A19.1, GALNT16, SEPTIN4,
OR56B3P, DACH1, DGLUCY, TRAJ25, RP11-740D6.3, AOC4P, RP11-708L7.7, RP11-129B9.2, ARHGEF25, RP11-673D15.8, RPS26P56, TMEM204, RP11-709A23.2, PARVA, RP11-666O2.1, GAMTP2, CLEC9A, SIX6, RP11-242C24.3, HEPH, WFDC1, REM1, RP11-75L1.2, ATG16L2, RP11-467D10.2,
SLC15A3, UBE2CP1, TPSD1, RP11-59H7.1, C16orf90, C1R, AP000647.3, MSRB3, CCDC70, ACVRL1, OR7E2P, FTLP18, RPS26P43, STARD9, RP11-203M5.6, BMP4, PRSS38, ABI3, RP11-813P10.1, RP11-123C21.3, OR8S21P, RP11-528M18.3, TRAV12-3, RP11-680L20.1, CSRP1
